microRNA set: dipeptide transmembrane transporter activity (GO:0071916)
Species: Homo sapiens
Database: miEAA, GO Annotations indirect mature

microRNAs (36):
hsa-miR-122-5p, hsa-miR-124-3p, hsa-miR-125a-3p, hsa-miR-151a-5p, hsa-miR-1827, hsa-miR-186-5p, hsa-miR-302b-5p, hsa-miR-302d-5p, hsa-miR-378a-5p, hsa-miR-3929, hsa-miR-3934-5p, hsa-miR-4421, hsa-miR-4478, hsa-miR-4649-3p, hsa-miR-4668-3p, hsa-miR-4691-3p, hsa-miR-4722-5p, hsa-miR-4768-3p, hsa-miR-485-5p, hsa-miR-548c-3p, hsa-miR-5699-3p, hsa-miR-640, hsa-miR-665, hsa-miR-6746-5p, hsa-miR-6771-5p,
hsa-miR-6787-3p, hsa-miR-6790-3p, hsa-miR-6808-5p, hsa-miR-6821-3p, hsa-miR-6884-5p, hsa-miR-6893-5p, hsa-miR-7160-5p, hsa-miR-764, hsa-miR-7977, hsa-miR-92b-3p, hsa-miR-940
